DNA-3'-diphospho-5'-guanosine diphosphatase activity
Gallus gallus, Gene Ontology annotations

Catalysis of the reaction: a 3'-end 2'-deoxyribonucleotide-3'-diphospho-5'-guanosine-DNA + H2O = a 3'-end 2'-deoxyribonucleotide 3'-phosphate-DNA + GMP + 2 H+.

Identifier: GO:0120108
Synonyms: DNA-3'pp5'G guanylate hydrolase
Parent terms: is a pyrophosphatase activity
Aspect: molecular function
Evidence codes: IEA electronic annotation; ISS sequence or structural similarity

Genes annotated directly (1):
- APTX (aprataxin): enables, IEA; ISS
